Organism: Saccharomyces cerevisiae
Source: YeastEnrichr library WikiPathways 2018
Set type: genes taking part in a curated pathway

Genes (11):
BAT2, ILV5, LEU9, ILV1, LEU4, LEU1, ILV3, ILV2, LEU2, ILV6, BAT1

Gene list: Isoleucine and Valine biosynthesis WP359
